# PMC8121977-mmc6.xls-Up In HSC2 Vs HSC1-Gene

Organism: Homo sapiens
Source: Enrichr library Rummagene signatures
Set type: gene sets mined from supplementary tables of open-access papers
Resource: https://rummagene.com/

Labelled up (143):
IGFBP3 ANGPTL6 TBXA2R CLEC11A AGTR1 HLA-DQB2 MASP1 CTSD SMTN CD74 CARHSP1 STOM FCGRT CCDC3 DBH C1QTNF1 SLC35F6 SELENOM KRT18 NDUFB1 TMEM59 SPATS2L MT-CO2 STEAP4 ATP5MC2
SEPTIN4 EPAS1 PXDN TNFRSF11B DMD TLCD4 FILIP1L ASPN POSTN MAP1LC3A RBP1 TMEM47 ACTN4 SAMD11 RELN CAV2 VAMP2 SSTR2 GPX3 EPHX1 DCN KAZN OLFML3 MT1X LIFR
CALD1 NUPR1 PROCR COLEC10 CYBA H3-5 GRK5 RHOB GMFG RAMP1 ECM1 COLEC11 KCNJ8 APP ADAMTS13 CXCL12 HLA-DRB4 PLEKHH2 RSPO3 NR1H4 TYROBP EDNRB SYT1 GPM6A COL25A1
MYL9 TMEM204 GJA4 DAAM1 B2M NTF3 PDLIM1 FGFR2 NR2F1 ITM2C CXCL14 SEMA5A ADD1 TMX4 RIPOR3 THBD BMP1 HLA-DRB1 PAG1 ITGA9 ESAM ID3 RBPMS PTH1R HMOX2
MT2A NGFR HGF ITM2B TFPI PGF FILIP1 HLA-DRB3 HHIP ITGA1 TLR4 BGN GGT5 ADAMTS2 EPS8 RGS5 CIRBP GDE1 ST6GAL2 CSRP1 LRAT COX5B TMEM255B HLA-DRA HLA-DQB1
CITED2 TMEM100 TMED10 MARCKS H3-3A VIPR1 BMPER ANKS1A BMP10 PLPP1 CD99 COXFA4 NID1 HLA-DRB5 PDK4 CALM2 BEX3 GPR183

Study: PMC8121977
